Organism: Homo sapiens
Source: Harmonizome dataset PFOCR Pathway Figure Associations 2024
Set type: pathway
Association: protein-pathway associations extracted from figures in published literature
Measurement: association by literature curation

Genes (27):
APH1A ATF2 CHRD CREBBP CTBP1 DCN DLL3 DTX2 DVL1 FAS FST GRB2 GSK3B HDAC1 HES1 JUND LFNG MAML3 MAPKAPK5 NCOR2 NFATC2 NUMB PSEN1 PSENEN RASA2
RBX1 WIF1

Gene set: PMC2743399__F3
Improved readability and performance with multi-scale information integrated in pathway visualization using metagraph (Pathway Figure Optical Character Recognition, )
Study: PMC2743399
Link: https://pfocr.wikipathways.org/figures/PMC2743399__F3.html
